Organism: Homo sapiens
Source: DSigDB
Evidence: PubChem bioassay activity

Targets (1):
- ESR1 (estrogen receptor 1): Potency 5.0987 uM

Compound: benzoic acid
